# autistic disorder (part 2 of 2)

Organism: Rattus norvegicus
Source: Rat Genome Database disease ontology annotations
Evidence codes: IMP mutant phenotype; ISO sequence orthology; ISS sequence or structural similarity

An autism spectrum disorder that is characterized by symptoms across all three symptom domains (communication, social, restricted repetitive interests and behaviors), delayed language development, and symptom onset prior to age 3 years.

Genes annotated directly, continued:
- Met (MET proto-oncogene, receptor tyrosine kinase): ISO from CTD PMID:17053076; ISO PMID:17053076
- Mettl23: ISO from ClinVar PMID:25741868
- Mfsd8: ISO from ClinVar PMID:25741868
- Mid1: ISO from ClinVar PMID:28492532
- Mif: ISO from CTD PMID:18676531
- Mink1 (misshapen-like kinase 1): ISO from ClinVar PMID:25741868
- Mir106b: ISO from CTD PMID:20374639
- Mir188: ISO from ClinVar PMID:21681106
- Mir23a: ISO from CTD PMID:20374639
- Mir374b: ISO from ClinVar PMID:21681106
- Mkrn3: ISO from ClinVar PMID:21681106
- Mmachc: ISO from ClinVar PMID:16311595
- Mmp20: ISO from ClinVar PMID:15744043
- Mocs1: ISO from ClinVar PMID:25741868
- Mpi: ISO from ClinVar PMID:28492532
- Mpo: ISO from ClinVar PMID:15108282
- Mrpl3: ISO from ClinVar PMID:28492532
- Mrtfb: ISO from ClinVar PMID:25741868
- Msl2: ISO from ClinVar PMID:25741868
- Msl3: ISO from ClinVar PMID:25741868
- Msra: ISO from ClinVar PMID:21681106
- mt-Co1: ISO from ClinVar; ISO from ClinVar PMID:15647368
- mt-Cytb (cytochrome b, mitochondrial): ISO from ClinVar PMID:10502593
- Mtf1: ISO from CTD PMID:15446388
- Mtfmt: ISO from ClinVar PMID:21907147
- Mthfr: ISO from CTD PMID:19267885; ISO from ClinVar PMID:28492532
- Mtor: ISO from ClinVar PMID:23636326
- Mtr (5-methyltetrahydrofolate-homocysteine methyltransferase): susceptibility, ISO PMID:19440165
- Mvk: ISO from ClinVar PMID:16835861
- Mycbp2: ISO from ClinVar PMID:25741868
- Mycn: ISO from ClinVar PMID:25741868
- Myh11: ISO from ClinVar PMID:25741868
- Myh14: ISO from ClinVar PMID:25741868
- Myo15a: ISO from ClinVar PMID:17546645
- Myo18b: ISO from ClinVar PMID:25741868
- Myo1d: ISO from CTD PMID:17376794
- Myo7a (myosin VIIA): ISO from ClinVar PMID:15121790
- Myt1l: ISO from ClinVar PMID:25741868
- Naa10: ISO from ClinVar PMID:25741868
- Naa15: ISO from ClinVar PMID:25741868
- Naglu: ISO from ClinVar PMID:20040070
- Nags: ISO from ClinVar PMID:15050968
- Nav3: ISO from CTD PMID:35982159
- Nbea: ISO from CTD PMID:12746398; ISO from ClinVar PMID:21681106
- Ncam2: ISO from ClinVar PMID:25741868
- Nckap1: ISO from ClinVar PMID:25741868
- Ndn: ISO from ClinVar PMID:25741868
- Ndufaf3: ISO from ClinVar PMID:25741868
- Ndufs7: ISO from ClinVar PMID:25741868
- Ndufv1: ISO from ClinVar PMID:25741868
- Nexmif: ISO from ClinVar PMID:25741868
- Nf1: ISO from ClinVar PMID:10678181; ISO from CTD PMID:15389774 | susceptibility, ISO PMID:15389774
- Ngly1: ISO from ClinVar PMID:28492532
- Ninl: ISO from ClinVar PMID:21681106
- Nlgn1: ISO from CTD PMID:19404257; ISO from ClinVar PMID:25741868 | susceptibility, ISO from OMIM
- Nlgn2: ISO from ClinVar PMID:25741868
- Nlgn3: ISO from CTD PMID:12669065; ISO from ClinVar PMID:12669065; ISO from ClinVar PMID:25741868 | susceptibility, ISO from OMIM
- Nlrp3: ISO from ClinVar PMID:11687797
- Nmnat1 (nicotinamide nucleotide adenylyltransferase 1): ISO from ClinVar PMID:20301475
- Nos2: ISO from CTD PMID:18563708
- Notch1: ISO from ClinVar PMID:28492532
- Notch3: ISO from ClinVar PMID:26467025
- Npas2: ISO from CTD PMID:17264841
- Nprl3: ISO from ClinVar PMID:28492532
- Nr3c2: ISO from ClinVar PMID:21681106
- Nrcam: ISO from CTD PMID:17106428
- Nrp2: ISO from CTD PMID:17427189
- Nrxn1: ISO from CTD PMID:17322880; ISO from ClinVar PMID:21288692
- Nrxn2: ISO from ClinVar PMID:21424692
- Nrxn3: ISO from ClinVar PMID:25741868
- Nsd1: ISO from ClinVar PMID:12464997; ISO from CTD PMID:18001468
- Nsd2: ISO from ClinVar PMID:25741868
- Nsun2: ISO from ClinVar PMID:17576681
- Ntf3: ISO from CTD PMID:16289943
- Ntf4 (neurotrophin 4): ISO from CTD PMID:11357950
- Ntrk1: ISO from ClinVar PMID:25741868
- Ntrk2: ISO from CTD PMID:20662941; ISO PMID:20662941
- Nucleolin: ISO from ClinVar PMID:25741868
- Nus1: ISO from ClinVar PMID:25741868
- Ogt: ISO from ClinVar PMID:12724313
- Opa1: ISO from ClinVar PMID:11017079; ISO from ClinVar PMID:20157015
- Ophn1: ISO from ClinVar PMID:12807966
- Otc: ISO from ClinVar PMID:25433810
- Otx2: ISO from ClinVar PMID:22715480
- Oxt: ISO from CTD PMID:15288368
- Oxtr (oxytocin receptor): ISO from CTD PMID:15288368
- Pafah1b1: ISO from ClinVar PMID:25741868
- Pah: ISO from ClinVar PMID:10479481
- Pak1: ISO from ClinVar PMID:25741868
- Pak3: ISO from ClinVar PMID:25741868
- Pask: ISO from CTD PMID:19365831
- Pax6: IMP PMID:21203536; ISO from CTD PMID:18322702
- Pccb: ISO from ClinVar PMID:28492532
- Pcdh10: ISO from CTD PMID:18621663
- Pcdh15 (protocadherin related 15): ISO from ClinVar PMID:21681106
- Pcgf2: ISO from ClinVar PMID:25533962; ISO from ClinVar PMID:25741868
- Pcnt: ISO from ClinVar PMID:28492532
- Pde4a (phosphodiesterase 4A): ISO from CTD PMID:18090323
- Pde4b: ISO from CTD PMID:18090323
- Pecam1: ISO from CTD PMID:17509538; ISO PMID:22717029
- Per1: ISO from CTD PMID:17264841
- Pex1: ISO from ClinVar PMID:10384394
- Pgap2: ISO from ClinVar PMID:25741868
- Pgap3: ISO from ClinVar PMID:24439110
- Phip: ISO from ClinVar PMID:25741868
- Pi4k2b: ISO from ClinVar PMID:25741868
- Pigg: ISO from ClinVar PMID:25741868
- Pign: ISO from ClinVar PMID:24253414
- Pigo: ISO from ClinVar PMID:25741868
- Pik3cd: ISO from ClinVar PMID:28492532
- Pik3cg (phosphatidylinositol-4,5-bisphosphate 3-kinase, catalytic subunit gamma): ISO from CTD PMID:14627686; ISO PMID:14627686
- Pitx1: ISO from CTD PMID:18053270
- Pkd2: ISO from ClinVar PMID:25741868
- Pkhd1: ISO from ClinVar PMID:25741868
- Pkp2: ISO from ClinVar PMID:15489853
- Pla2g4a: ISO from CTD PMID:15301788
- Pla2g6: ISO from ClinVar PMID:16783378
- Pla2r1: ISO from ClinVar PMID:18414213
- Plaur: ISO from CTD PMID:19360663
- Pld5: ISO from CTD PMID:20663923
- Plxna1 (plexin A1): ISO from ClinVar PMID:25741868
- Plxna2: ISO from ClinVar PMID:25741868
- Plxna3: ISO from ClinVar PMID:25741868
- Pms2: ISO from ClinVar PMID:16199547
- Pnpo: ISO from ClinVar PMID:17216302
- Poc5: ISO from ClinVar PMID:25642776
- Pof1b: ISO from ClinVar PMID:21681106
- Pole: ISO from ClinVar PMID:28492532
- Polg: ISO from ClinVar PMID:11431686; ISO from ClinVar PMID:18156159
- Pomc (proopiomelanocortin): ISO from CTD PMID:8570775
- Pomt1: ISO from ClinVar PMID:23894383
- Pon1: ISO from CTD PMID:16027737
- Pou6f2: ISO from CTD PMID:20663923
- Ppp1r3f: ISO from ClinVar PMID:25741868
- Ppp2r1a: ISO from ClinVar PMID:28492532
- Ppp2r5d: ISO from ClinVar PMID:25533962; ISO from ClinVar PMID:25741868
- Ppp3ca: ISO from ClinVar PMID:25741868
- Prf1: ISO from CTD PMID:18762240
- Prkcb: ISO from CTD PMID:16027742
- Prkci: ISO from CTD PMID:20957522
- Prkn: ISO from CTD PMID:19404257; ISO from ClinVar PMID:21681106
- Prl: ISO from CTD PMID:18207134
- Prlr (prolactin receptor): ISO from CTD PMID:18207134
- Prpf19: ISO from ClinVar PMID:25741868
- Prr12: ISO from ClinVar PMID:25741868
- Prtg: ISO from ClinVar PMID:25741868
- Psmd11: ISO from ClinVar PMID:25741868
- Psmd12: ISO from ClinVar PMID:25741868
- Psmd14: ISO from ClinVar PMID:18414213
- Psph: ISO from ClinVar PMID:14673469
- Ptchd1: ISO from ClinVar PMID:20844286; ISO from CTD PMID:21091464 | susceptibility, ISO from OMIM
- Pten: ISO from ClinVar PMID:10076877; ISO from ClinVar PMID:10848731; ISO from ClinVar PMID:10866302; 2 more
- Ptgs2: ISO from CTD PMID:18579107
- Ptk2: ISO from ClinVar PMID:25741868
- Ptpn23: ISO from ClinVar PMID:28492532
- Ptprt: ISO from ClinVar PMID:21681106
- Pura: ISO from ClinVar PMID:28492532
- Pus7: ISO from ClinVar PMID:25741868
- Qars1: ISO from ClinVar PMID:28492532
- Qrich1: ISO from ClinVar PMID:25741868
- Rab11fip5: ISO from CTD PMID:18384058
- Rab5c: ISO from ClinVar PMID:25741868
- Rabgap1: ISO from ClinVar PMID:25741868
- Rac1: ISO from ClinVar PMID:25741868
- Raf1: ISO from ClinVar PMID:25741868
- Rai1: ISO from ClinVar PMID:25741868
- Ranbp2: ISO from ClinVar PMID:28492532
- Rapgef4: ISO PMID:14593429
- Rarb: ISO from ClinVar PMID:25741868
- Rbbp5: ISO from ClinVar PMID:25741868
- Rbbp7: ISO from ClinVar PMID:21681106
- Rbfox1: ISO from CTD PMID:17503474; ISO from ClinVar PMID:21681106
- Reep3: ISO from CTD PMID:17290275
- Reln: ISO from CTD PMID:11317216; ISO PMID:15820235; ISO from ClinVar PMID:25741868 | susceptibility, ISO PMID:11317216; ISO PMID:20436377
- Rfx7: ISO from ClinVar PMID:25741868
- Rhoa: ISO from ClinVar PMID:25741868
- Rhobtb2: ISO from ClinVar PMID:25741868
- Rims1: ISO from CTD PMID:25961944
- Ripk1: ISO from ClinVar PMID:25741868
- Rlbp1 (retinaldehyde binding protein 1): ISO from ClinVar PMID:11453974
- Rlim: ISO from ClinVar PMID:25735484
- Rnaseh2a: ISO from ClinVar PMID:21454563
- Rnaseh2b: ISO from ClinVar PMID:16845400
- Rnf135: ISO from ClinVar PMID:17632510
- Rnf8: ISO from CTD PMID:18621663
- Robo1: ISO from ClinVar; ISO from CTD PMID:18270976
- Robo2: ISO from CTD PMID:18270976
- Robo3: ISO from CTD PMID:18270976
- Robo4 (roundabout guidance receptor 4): ISO from CTD PMID:18270976
- Rock1: ISO from ClinVar PMID:25741868
- Rora: ISO from CTD PMID:20375269
- Rpe65: ISO from ClinVar PMID:32581362
- Rpl10: ISO from CTD PMID:16940977; ISO from ClinVar PMID:25741868 | susceptibility, ISO from OMIM
- Rpp25: ISO PMID:20632321
- Rps6ka3: ISO from ClinVar PMID:25741868
- RT1-CE16: ISO from CTD PMID:16720216
- RT1-Db1: ISO PMID:21716163; ISO from CTD PMID:8765331
- Rtn4ip1: ISO from ClinVar PMID:28492532
- Rttn: ISO from ClinVar PMID:28492532
- Rusc2: ISO from ClinVar PMID:25741868
- Ryr1: ISO from ClinVar PMID:25741868
- Ryr3: ISO from ClinVar PMID:10664581
- Sacs: ISO from ClinVar PMID:18465152
- Samd9: ISO from ClinVar PMID:28492532
- Sart3: ISO from ClinVar PMID:37296101
- Satb2: ISO from ClinVar PMID:17377962
- Sbds: ISO from ClinVar PMID:12496757
- Sbf2: ISO from ClinVar PMID:28492532
- Scaf1: ISO from CTD PMID:35982159
- Scamp5: ISO from CTD PMID:20071347
- Scaper: ISO from ClinVar PMID:25741868
- Scarb2: ISO from ClinVar PMID:25741868
- Scn11a: ISO from ClinVar PMID:25741868
- Scn1a: ISO from ClinVar PMID:11254445
- Scn1b: ISO from ClinVar PMID:25741868
- Scn2a: ISO from ClinVar PMID:12620097; ISO from CTD PMID:35982159
- Scn3a: ISO from ClinVar PMID:25741868
- Scn4a: ISO from ClinVar PMID:1310898
- Scn5a: ISO from ClinVar PMID:12106943
- Scn7a (sodium voltage-gated channel alpha subunit 7): ISO from ClinVar; ISO from CTD PMID:18621663
- Scn8a: ISO from ClinVar PMID:25741868
- Scn9a: ISO from ClinVar PMID:16199547
- Sct: ISO from CTD PMID:12732234
- Sdha: ISO from ClinVar PMID:20484225
- Sdhc: ISO from ClinVar PMID:11062460
- Selenon: ISO from ClinVar PMID:17576681
- Sema5a (semaphorin 5A): ISO from ClinVar; ISO from CTD PMID:17028446
- Serpina1: ISO from ClinVar PMID:10194472
- Serpine1 (serpin family E member 1): ISO from CTD PMID:19360663
- Setbp1: ISO from ClinVar PMID:16199547
- Setd1a: ISO from ClinVar PMID:25741868
- Setd2: ISO from ClinVar PMID:25741868
- Setd5: ISO from ClinVar PMID:24680889
- Setdb1: susceptibility, ISO PMID:23055267
- Sez6l: ISO from ClinVar PMID:25741868
- Sez6l2: ISO from CTD PMID:19242545
- Sgsh: ISO from ClinVar PMID:25741868
- Sh2b1: ISO from ClinVar PMID:25741868
- Sh3kbp1: ISO from ClinVar PMID:21681106
- Shank1: ISO from CTD PMID:18272690; ISO from ClinVar PMID:25741868
- Shank2: ISO from CTD PMID:20473310; ISO from ClinVar PMID:20473310 | susceptibility, ISO from OMIM
- Shank3: ISO from CTD PMID:18621663; ISO from ClinVar PMID:25188300
- Shox1: ISO from ClinVar PMID:21681106
- Sin3a: ISO from ClinVar PMID:25741868; ISO from ClinVar PMID:28492532
- Ski: ISO from ClinVar PMID:28492532
- Slc12a2: ISO from ClinVar PMID:25741868
- Slc12a3: ISO from ClinVar PMID:12112667
- Slc16a2: ISO from ClinVar PMID:25741868
- Slc17a5: ISO from ClinVar PMID:24767253
- Slc18a2 (solute carrier family 18 member A2): ISO from ClinVar PMID:25741868
- Slc19a1: ISO from CTD PMID:16917939
- Slc19a3: ISO from ClinVar PMID:23423671
- Slc1a3: ISO from CTD PMID:11706102
- Slc1a4: ISO from ClinVar PMID:25741868
- Slc22a5: ISO from ClinVar PMID:12210323; ISO from ClinVar PMID:23430869
- Slc25a12: ISO from CTD PMID:15056512 | susceptibility, ISO PMID:15056512
- Slc26a4: ISO from ClinVar PMID:11317356
- Slc29a3: ISO from ClinVar PMID:17461801
- Slc35a2: ISO from ClinVar PMID:25741868
- Slc40a1: ISO from CTD PMID:15446388
- Slc4a10: ISO from ClinVar PMID:18414213
- Slc6a1: ISO from ClinVar PMID:22495306
- Slc6a4: ISO PMID:11920155; ISO from CTD PMID:16721604
- Slc6a8: ISO from ClinVar PMID:15154114; ISO from CTD PMID:18461508
- Slc9a9: ISO from CTD PMID:18621663; ISO from ClinVar PMID:18621663 | susceptibility, ISO from OMIM
- Smad3: ISO from ClinVar PMID:25741868
- Smad4 (SMAD family member 4): ISO from ClinVar PMID:22158539
- Smarca4: ISO from ClinVar PMID:25741868
- Smarce1: ISO from ClinVar PMID:28492532
- Sncb: ISO from ClinVar PMID:15365127
- Snd1: ISO from CTD PMID:20442744
- Snord64 (small nucleolar RNA, C/D box 64): ISO from ClinVar PMID:21681106
- Snrpn: ISO from CTD; ISO from ClinVar PMID:21681106
- Sntg2: ISO from CTD PMID:17292328
- Snx27: ISO from ClinVar PMID:28492532
- Son: ISO from ClinVar PMID:25741868
- Sos1: ISO from ClinVar PMID:25741868
- Sos2 (SOS Ras/Rho guanine nucleotide exchange factor 2): ISO from ClinVar PMID:28492532
- Sox11: ISO from ClinVar PMID:25741868
- Sox5: ISO from ClinVar PMID:25741868
- Sox9: ISO from ClinVar PMID:25741868
- Spg11: ISO from ClinVar PMID:18079167
- Spred1: ISO from ClinVar PMID:19920235
- Sptan1: ISO from ClinVar PMID:25741868
- Sptbn1: ISO from ClinVar PMID:25741868
- Sptbn5: ISO from ClinVar PMID:25741868
- Srcap: ISO from ClinVar PMID:25741868
- Srd5a3: ISO from ClinVar PMID:20637498
- Srpk3: ISO from ClinVar PMID:25679214
- St8sia2: ISO from CTD PMID:20663923
- Stag2 (STAG2 cohesin complex component): ISO from ClinVar PMID:25741868
- Stat3: ISO PMID:19766327
- Stath: ISO from CTD PMID:19367726
- Stk11: ISO from ClinVar PMID:25741868
- Stk39: ISO from CTD PMID:18348195
- Stx1a: ISO from CTD PMID:18593506; ISO from ClinVar PMID:25741868
- Stx1b: ISO from ClinVar PMID:25741868
- Stxbp1: ISO from ClinVar PMID:18414213; ISO from ClinVar PMID:23708187
- Stxbp6: ISO from CTD PMID:20071347
- Surf1: ISO from ClinVar PMID:10443880
- Syn1: ISO from ClinVar PMID:15071120
- Syngap1: ISO from ClinVar; ISO from CTD PMID:20531469
- Syp (synaptophysin): ISO from ClinVar PMID:25741868
- Syt1: ISO from ClinVar PMID:25741868
- Szt2: ISO from ClinVar PMID:25741868
- Taf1c: ISO from ClinVar; ISO from CTD PMID:20663923
- Taf4: ISO from ClinVar PMID:10973244
- Tafazzin: ISO from ClinVar PMID:21681106
- Tanc2: ISO from ClinVar PMID:25741868
- Tango2 (transport and golgi organization 2 homolog): ISO from ClinVar PMID:25741868
- Tank: ISO from ClinVar PMID:18414213
- Taok1: ISO from ClinVar PMID:25741868
- Taok2: ISO from ClinVar PMID:25741868
- Tbc1d24 (TBC1 domain family, member 24): ISO from ClinVar PMID:24033266
- Tbcd: ISO from ClinVar PMID:25741868
- Tbl1x (transducin (beta)-like 1 X-linked): ISO from ClinVar PMID:22050706
- Tbl1xr1: ISO from ClinVar PMID:28492532
- Tbr1: ISO from CTD; ISO from ClinVar PMID:25741868
- Tbx1: ISO from ClinVar PMID:16199547
- Tceal8: ISO from ClinVar PMID:21681106
- Tcf12: ISO from ClinVar PMID:25741868
- Tcf20: ISO from ClinVar PMID:25741868
- Tcf4: ISO from ClinVar PMID:25741868
- Tcf7l2: ISO from ClinVar PMID:25741868
- Tcn2: ISO from CTD PMID:16917939
- Tctn3: ISO from ClinVar PMID:25741868
- Tdo2: ISO from CTD PMID:14755447
- Tenm1: ISO from ClinVar PMID:23911319
- Tert: ISO from ClinVar PMID:28492532
- Tet3: ISO from ClinVar PMID:25741868
- Tf: ISO from CTD PMID:15363659
- Tfe3 (transcription factor binding to IGHM enhancer 3): ISO from ClinVar PMID:21681106
- Tgfbr2: ISO from ClinVar PMID:17576681
- Tlk2: ISO from ClinVar; ISO from ClinVar PMID:25741868
- Tm4sf20: ISO from ClinVar PMID:19557438; ISO from ClinVar PMID:23810381
- Tmc1: ISO from ClinVar PMID:24033266
- Tmco1: ISO from ClinVar PMID:25741868
- Tmem184b: ISO from ClinVar PMID:25741868
- Tmem67: ISO from ClinVar PMID:25741868
- Tmie: ISO from ClinVar PMID:16389551
- Tmlhe: ISO from CTD; ISO from ClinVar PMID:25741868 | susceptibility, ISO from OMIM
- Tmprss2: ISO from ClinVar PMID:21681106
- Tmprss3: ISO from ClinVar PMID:11907649
- Tnf: treatment, ISO PMID:26418275
- Tnfrsf13b: ISO from ClinVar PMID:16007086
- Tnfrsf1b: ISO from CTD PMID:16139734
- Tnrc6b: ISO from ClinVar PMID:25741868
- Tnxb: ISO from ClinVar PMID:25741868
- Tox2: ISO from ClinVar PMID:25741868
- Tp63: ISO from ClinVar PMID:10535733
- Tph2: ISO from CTD PMID:15768392; ISO PMID:15768392
- Traf3: ISO from ClinVar PMID:28492532
- Trappc9: ISO from ClinVar PMID:2000476
- Trio: ISO from ClinVar; ISO from ClinVar PMID:25741868
- Trpm3 (transient receptor potential cation channel, subfamily M, member 3): ISO from ClinVar PMID:25741868
- Trps1: ISO from ClinVar PMID:11112658
- Trrap: ISO from ClinVar PMID:25741868
- Tsc1: ISO from CTD PMID:18067135
- Tsc2: ISO from ClinVar PMID:10205261; ISO from CTD PMID:14627686
- Ttc19: ISO from ClinVar PMID:25741868
- Tuba1a: ISO from ClinVar PMID:18414213
- Tubb5: ISO from ClinVar PMID:25741868
- Tusc3: ISO from ClinVar PMID:25741868
- Tyk2: ISO from CTD PMID:20957522
- Tyr: ISO from ClinVar PMID:16907708
- Ube2a: ISO from ClinVar PMID:20412111; ISO from ClinVar PMID:25741868
- Ube2h: ISO from CTD PMID:14639049
- Ube3a: ISO from CTD PMID:11543639
- Unc13a: ISO from ClinVar PMID:21681106
- Unc80: ISO from ClinVar PMID:28492532
- Upb1 (beta-ureidopropionase 1): ISO from CTD PMID:18853477; ISO from ClinVar PMID:28492532
- Ush2a: ISO from ClinVar PMID:10729113
- Usp9x (ubiquitin specific peptidase 9, X-linked): ISO from ClinVar PMID:25741868
- Vars1: ISO from ClinVar PMID:25741868
- Vars2: ISO from ClinVar PMID:25741868
- Vdr: ISO from ClinVar PMID:25741868
- Vip: ISO from CTD PMID:17521630
- Vldlr: ISO from CTD PMID:15820235; ISO PMID:15820235
- Vps13b: ISO from ClinVar PMID:15141358; ISO from ClinVar PMID:25741868
- Vps13d: ISO from ClinVar PMID:24776741
- Vwa8: ISO from CTD PMID:20663923
- Wac (WW domain containing adaptor with coiled-coil): ISO from ClinVar PMID:16199547
- Wdfy3: ISO from ClinVar PMID:25741868
- Wdfy4: ISO from CTD PMID:30559488
- Wdr45: ISO from ClinVar PMID:23176820
- Wdsub1: ISO from ClinVar PMID:18414213
- Wfs1: ISO from ClinVar PMID:12955714
- Wnk3: ISO from ClinVar PMID:25741868
- Wnt2: ISO from CTD PMID:11449391
- Wwc3: ISO from ClinVar PMID:25741868
- Xdh: ISO from CTD PMID:15205966
- Xpc: ISO from CTD PMID:9804340
- Xpo1: ISO from ClinVar PMID:25741868
- Xrcc4: ISO from ClinVar PMID:25741868
- Yars1: ISO from ClinVar PMID:25741868
- Zbtb18 (zinc finger and BTB domain containing 18): ISO from ClinVar PMID:25741868
- Zbtb20: ISO from ClinVar PMID:25741868
- Zfp292: ISO from ClinVar PMID:25741868
- Zfp335: ISO from ClinVar; ISO from ClinVar PMID:25741868
- Zfp521 (zinc finger protein 521): ISO from ClinVar PMID:25741868
- Zmiz1: ISO from ClinVar PMID:25741868
- Zmym2: ISO from ClinVar PMID:25741868
- Zmynd11: ISO from CTD PMID:25217958; ISO from ClinVar PMID:25217958
- Zswim6: ISO from ClinVar PMID:28492532

Genes annotated directly: ISO from ClinVar (174):
Aars1, Aars2, Abca13, Abca4, Adcy2, Adgrf2, Agmo, Akap6, Akna, Ankk1, Ano10, Ap4m1, Arap1, Arx, Astn1, Atp2b1, B4galnt1, Baz2b, Brpf1, Cabp2, Camta1, Capn12, Capsl, Cenpe, Cnksr2,
Cpm, Crym, Csmd2, Ctnnd2, Dagla, Dennd1b, Dgkz, Dhx29, Dhx34, Dip2b, Dlg2, Dll1, Dnah8, Dnajc5, Dpp6, Drp2, Eef2, Efcab12, Eif3h, Eif4a2, Elmod3, Elp2, Enpep, Enpp6, Ephb1,
Erbb4, Erf, Fam53c, Faxdc2, Fgfr2, Foxn1, Gata3, Gfap, Gimap8, Gjc2, Gpr85, Grm5, Gspt2, Gtf2i, Hdac6, Hivep3, Htr2c, Ift122, Insr, Intu, Irf2bpl, Jade2, Kcnd2, Kcnk3, Kdm6b,
Kif16b, Lamb3, Lamc1, Lrp5, Lrpprc, Lrrc34, Ltbp4, Madd, Mageb2, Map2, Map2k1, Mboat7, Med23, Msn, mt-Co2, Mybbp1a, Nars1, Nars2, Ncor1, Ndufa12, Nedd4, Nfia, Nfib, Nr2f2, Nr4a2,
Nrk, Oxa1l, Pacs1, Pcdh19, Pdzd4, Pdzd7, Phactr1, Phf21a, Phf8, Pik3ap1, Pkd1l1, Plxnb3, Pnkp, Polr3b, Polr3g, Pou3f3, Ppil2, Ppp1r36, Ptpn4, Puf60, Rab42, Ranbp9, Rasal2, Rere, Rorb,
Rps23, Rragb, Rsrc2, Rufy3, Satb1, Scn10a, Set, Setd1b, Sgsm3, Shh, Sim1, Slamf7, Slc1a1, Slc2a1, Slc36a1, Slco1b2, Smarca2, Smarcc2, Smc1a, Snx25, Sorbs1, Sp9, Sptbn4, Srgap2, Ssx1,
Stag1, Stard9, Syncrip, Taf1, Tecpr2, Tmem214, Tmem232, Tmem25, Tmigd3, Topors, Trank1, Trim3, Trip12, Tspoap1, Ubn2, Unc13b, Vrk2, Wasf1, Wdr90, Wdr93, Zeb2, Zfp185, Zfp469, Zfp711

Shown not to apply (4):
- Tph2 : no association, ISO PMID:16958027
- Reln : no association, ISO PMID:15048647
- Foxp2 : no association, ISO PMID:12116195; ISO PMID:12655497; ISO PMID:15998549
- Cntnap2 : no association, ISO PMID:23277129

Further genes annotated to more specific terms (6):
- Bckdk (branched chain ketoacid dehydrogenase kinase)
- Micos13 (mitochondrial contact site and cristae organizing system subunit 13)
- Nova2 (NOVA alternative splicing regulator 2)
- Pdzd8 (PDZ domain containing 8)
- Sftpa1 (surfactant protein A1)
- Vamp2 (vesicle-associated membrane protein 2)

Identifier: DOID:12849
Synonyms: autism; AUTISM WITH OR WITHOUT SEIZURES; autistic behavior; AUTISTIC DISORDER OF CHILDHOOD ONSET; autistic disorders; childhood autism
Parent terms: is a autism spectrum disorder
Child terms with annotated genes: adenylosuccinase lyase deficiency (1); Timothy syndrome (1); macrocephaly-autism syndrome (2); chromosome 16p11.2 deletion syndrome, 593-kb (1); branched-chain keto acid dehydrogenase kinase deficiency (1); intellectual disability-severe speech delay-mild dysmorphism syndrome (1); Intellectual Developmental Disorder with Autism and Macrocephaly (2); Neurodevelopmental Disorder with or without Autistic Features and/or Structural Brain Abnormalities (1); Intellectual Developmental Disorder with Autism and Dysmorphic Facies (1); Intellectual Developmental Disorder with Autism and Speech Delay (1); NEURODEVELOPMENTAL DISORDER WITH HYPOTONIA AND AUTISTIC FEATURES WITH OR WITHOUT HYPERKINETIC MOVEMENTS (1); NEURODEVELOPMENTAL DISORDER WITH LANGUAGE IMPAIRMENT, AUTISM, AND ATTENTION DEFICIT-HYPERACTIVITY DISORDER (1); Intellectual Developmental Disorder with Speech Delay, Autism, and Dysmorphic Facies (1)
